Organism: Bos taurus
Source: Gene Ontology annotations
Aspect: biological process
Evidence codes: IBA biological aspect of ancestor; IEA electronic annotation

Genes annotated directly (2):
- BFSP1 (beaded filament structural protein 1): involved in, IBA
- TMOD1 (tropomodulin 1): involved in, IEA

Further genes annotated to more specific terms (3):
- ATF4 (activating transcription factor 4)
- PROX1 (prospero homeobox 1)
- PROX2 (prospero homeobox 2)

GO term: lens fiber cell development
The process whose specific outcome is the progression of a lens fiber cell over time, from its formation to the mature structure. Cell development does not include the steps involved in committing a cell to a lens fiber cell fate. A lens fiber cell is any of the elongated, tightly packed cells that make up the bulk of the mature lens in a camera-type eye.
Identifier: GO:0070307
Synonyms: lens fibre cell development
Parent terms: is a epithelial cell development; part of lens fiber cell differentiation
Child terms with annotated genes: lens fiber cell morphogenesis (3)
